# PD004581

Organism: Homo sapiens
Source: Probes & Drugs

Targets (14):
- ABL1 (ABL proto-oncogene 1, non-receptor tyrosine kinase): biochemical pActivity 5.92
- EGFR (epidermal growth factor receptor): biochemical pActivity 6.41
- EPHB4 (EPH receptor B4): biochemical pActivity 5.37
- HCK (HCK proto-oncogene, Src family tyrosine kinase): biochemical pActivity 6.58
- KDR (kinase insert domain receptor): biochemical pActivity 5.96
- MTOR (mechanistic target of rapamycin kinase): biochemical pActivity 4.0
- PIK3CA (phosphatidylinositol-4,5-bisphosphate 3-kinase catalytic subunit alpha): biochemical pActivity 5.96
- PIK3CB (phosphatidylinositol-4,5-bisphosphate 3-kinase catalytic subunit beta): biochemical pActivity 4.8
- PIK3CD (phosphatidylinositol-4,5-bisphosphate 3-kinase catalytic subunit delta): biochemical pActivity 6.1
- PIK3CG (phosphatidylinositol-4,5-bisphosphate 3-kinase catalytic subunit gamma): biochemical pActivity 6.24
- PLD1 (phospholipase D1): biochemical pActivity 6.6
- PLD2 (phospholipase D2): biochemical pActivity 5.92
- PRKDC (protein kinase, DNA-activated, catalytic subunit): biochemical pActivity 7.54
- SRC (SRC proto-oncogene, non-receptor tyrosine kinase): biochemical pActivity 5.96
